Salanoia concolor: curated Gene Ontology annotations
Source: UniProt-GOA
Evidence codes: ISS sequence or structural similarity

mitochondrial inner membrane (cellular component, GO:0005743)
- MT-CYB (Cytochrome b): located in, ISS
